# YY1 (YY1 transcription factor)

Organism: Homo sapiens
Source: ChEA3 tissue library, osteoblast
Content: genes co-expressed with the factor in samples of this tissue

Co-expressed genes (300):
MBTD1, KLHDC2, TMEM64, UBXN7, LPAR6, APPBP2, SMAD4, DCAF10, PCMTD2, SP3, TUT4, GPBP1, SIX4, ARIH1, MKRN1, LRIG3, ELF2, GTF2IRD2B, BCL2L11, RAB12, SSBP2, ZNF606, CDK14, PCMTD1, POLR2M,
RP11-1023L17.1, SAV1, ZNF436, ZMYM2, IKZF2, ZNF197, ABHD18, ZNF37BP, PPP4R3A, NAA16, OTUD1, FOXO3, PNRC1, MEX3C, DDX17, ADAM17, SAP30L, PDGFRA, EPS15, WHAMMP3, ZNF33A, CATSPERE, TTC17, ICE2, BIVM,
HELZ, CD160, TMEM106B, PDCD7, TCF12, ANKRD10, HR, CLPX, CEP95, CNOT6L, IRF2BP2, SOX5, BTBD1, CSNK1A1, RP11-43F13.1, ZSCAN23, RBM39, C6orf120, FNTA, AC010980.2, CHD2, VEZF1, RSBN1L, ZBTB1, ZBTB44,
SLC9D1, SCYL3, CD37, SMARCA5, SLC44A1, KLHL36, VHL, ELF1, FBXO24, CAPN7, WASF3, KIZ, RP11-211G3.2, ANKRA2, RP11-411B6.6, SPRED1, CREBZF, PTEN, AZI2, FBXL14, TRIM4, DCUN1D2, CDKN1C, HECA, EIF4A2,
IFT80, PRKCI, RBL2, PCDH12, ZMYM5, SPAST, RNF150, OTULIN, LDHAL6A, HBP1, CARF, MPZL1, RB1CC1, RNF149, PHF10, STAT3, PHKG1, TXNIP, ZNRF2, ANKRD16, CHD6, NAA30, MIDEAS, TMEM248, RPS6KB1,
RMND5A, PARD3, SEC14L5, CENPC, PDZD2, ZFP14, PPP1CB, KIAA1143, TIA1, ZNF227, PKN2, ZNF331, JMY, CBR4, CFL1P1, TASOR, ZNF277, SALL4P7, TBC1D29P, MOB1A, VAPA, APOBEC2, DPY19L1P1, DBP, VGLL3,
SMAD5, CEPT1, PPM1A, SF3B1, ZNF608, EPC1, PEX1, FBXW2, CD302, KLHDC1, DCDC2B, TMEM184C, SBF2, CEP85L, STARD9, PIAS1, PROX2, ZNF529, ZNF181, KCNJ14, GLT8D2, ZNF740, GTF2I, CEP68, CEBPA,
CDKN1B, N4BP2L2, RP11-368J22.2, SPATA6, FAR2P2, SNRK, GVQW1, TTBK2, THOC2, EEF1A1P32, ZC3H14, CTD-3092A11.1, RBMS1, L3MBTL1, ACSL1, ARHGAP5, RNF103, TP53INP1, S100PBP, ANXA2R, POLI, GTF2IP4, FZD1, MUC1, PCDHGB6,
NUDT3, MATR3, SLC34A3, SEPSECS, C20orf204, TMEM161B, TRIM13, LRCH3, GK5, CTC1, ANGEL2, KCTD3, BMS1P2, CLK4, RCOR3, SSPOP, PSEN1, MRPS31P5, CREBRF, KCNT2, SESN1, RP11-317B17.4, FAM76B, KLHL15, MARCKS,
YIPF4, FBXL4, CYP2T1P, TMEM88, RBM48, ZNF33B, DPY19L4, BAZ2B, DYRK1A, GUSBP4, TET1, HACD4, PCDH9, PDXDC2P, REV1, RP11-437B10.1, NCBP3, LRIG2, TRMT10B, DENND6A, GRIN3B, PPM1D, SH3BP2, XRN1, ATM,
RGL1, AEBP2, TMEM80, USP33, ZNF91, FUT2BP, RP11-632K20.7, FBXO21, BTBD8, BNC2, FBXO36, CLIP4, TM2D3, PLAG1, ZNF546, SMCHD1, PAN3, MPPE1, SAMD8, GINM1, DHRS3, DNMT3A, H2AC6, UBTD2, MKLN1,
NUDT4, REV3L, PROM1, AKR1C3, CCNG2, MIER1, WDR27, EFHC1, FOXO1, NPEPPS, MARCHF6, UNC5CL, ARHGAP10, PILRA, SRGAP2, CDK13, RHOBTB3, ACSM3, JUND, CCDC146, ZNF225, AASDH, NTN3, RP11-484L7.1, CROCCP3
